microRNA set: CTD-2531D15.4
Species: Homo sapiens
Database: miEAA, NPInter mature

microRNAs (1):
hsa-miR-106a-3p
